# Leukodystrophy

Organism: Homo sapiens
Source: PanelApp Australia gene panels (green: diagnostic grade; amber: borderline; red: low evidence)

This panel contains genes that cause white matter disorders (including leukoencephalopathies) of paediatric, adolescent, and adult onset. The panel was developed by RMH and is a consensus panel used by VCGS.

Genes on the panel (263):
- AARS1 (alanyl-tRNA synthetase 1): green, (biallelic; Epileptic encephalopathy, early infantile, 29, MIM#616339) PMID:28493438 PMID:25817015
- AARS2: green, (biallelic; Leukoencephalopathy, progressive, with ovarian failure, 615889)
- ABCC9: amber, (biallelic; Intellectual disability and myopathy syndrome, MIM# 619719) PMID:31575858
- ABCD1: green, (x-linked; Adrenoleukodystrophy, MIM#	300100)
- ABHD16A (abhydrolase domain containing 16A, phospholipase): green, (biallelic; Spastic paraplegia 86, autosomal recessive, MIM# 619735; Intellectual Disability)
- ACBD5: green, (biallelic; Progressive leukodystrophy; syndromic cleft palate) PMID:23105016 PMID:27799409
- ACER3: green, (biallelic; Leukodystrophy, progressive, early childhood-onset, OMIM:617762) PMID:32816236 PMID:26792856
- ACOX1: green, (both monoallelic and biallelic; Peroxisomal acyl-CoA oxidase deficiency, MIM# 264470; Mitchell syndrome, MIM# 618960)
- ACTA2: green, (monoallelic; multisystemic smooth muscle dysfunction syndrome MONDO:0013452) PMID:29300374
- ADAR: green, (biallelic; Aicardi-Goutieres syndrome 6, MIM#	615010)
- AIFM1: green, (x-linked; Spondyloepimetaphyseal dysplasia, X-linked, with hypomyelinating leukodystrophy, MIM# 300232) PMID:28842795 PMID:27102849
- AIMP1 (aminoacyl tRNA synthetase complex interacting multifunctional protein 1): green, (biallelic; Leukodystrophy, hypomyelinating, 3 260600)
- AIMP2: red, (biallelic; Leukodystrophy, hypomyelinating, 17 618006) PMID:29215095
- ALDH3A2: green, (biallelic; Sjogren-Larsson syndrome, MIM#	270200)
- ANXA11: amber, (monoallelic; Inclusion body myopathy and brain white matter abnormalities, MIM# 619733) PMID:34048612
- AP4B1: green, (biallelic; Spastic paraplegia 47, autosomal recessive	MIM#614066) PMID:29193663
- APP: green, (monoallelic; early-onset autosomal dominant Alzheimer disease MONDO:0015140) PMID:36845656
- AQP4: amber, (biallelic; Megalencephalic leukoencephalopathy with subcortical cysts 4, remitting MIM#620448) PMID:37143309
- ARSA: green, (biallelic; Metachromatic leukodystrophy, MIM#	250100)
- ASPA: green, (biallelic; Canavan disease, MIM#	271900)
- ATP11A: green, (monoallelic; Leukodystrophy, hypomyelinating, 24 , MIM# 619851) PMID:34403372 PMID:39432785
- ATP7A (ATPase copper transporting alpha): green, (x-linked; Menkes disease, 309400) PMID:26937406 PMID:21924848
- ATP7B: amber, (biallelic; Wilson disease, 277900) PMID:16966556 PMID:12020274
- ATPAF2 (ATP synthase mitochondrial F1 complex assembly factor 2): red, (biallelic; ?Mitochondrial complex V (ATP synthase) deficiency, nuclear type 1, 604273) PMID:14757859
- AUH: green, (biallelic; 3-methylglutaconic aciduria, type I, MIM# 250950)
- BCAP31: green, (biallelic; Deafness, dystonia, and cerebral hypomyelination, 300475)
- BCS1L: green, (biallelic; Mitochondrial complex III disorders; Mitochondrial Leukoencephalopathy)
- BLOC1S1: green, (biallelic; Neurodevelopmental disorder (MONDO:0700092), BLOC1S1-related) PMID:33875846 PMID:41887224
- BOLA3: green, (biallelic; Multiple mitochondrial dysfunctions syndrome 2 with hyperglycinemia, MIM#614299) PMID:30302924 PMID:29654549
- BORCS8: green, (biallelic; Neurodegeneration, infantile-onset, with optic atrophy and brain abnormalities, MIM# 620987) PMID:38128568
- C1R: green, (monoallelic; Ehlers-Danlos syndrome, periodontal type, 1 (MIM# 130080); Leukodystrophy - adult onset) PMID:8958339 PMID:30535813
- C2orf69 (chromosome 2 open reading frame 69): green, (biallelic; Combined oxidative phosphorylation deficiency-53 (COXPD53), MIM#619423) PMID:34038740 PMID:33945503
- CIC: green, (monoallelic; Mental retardation, autosomal dominant 45 617600)
- CLCN2: green, (biallelic; Leukoencephalopathy with ataxia, MIM#	615651) PMID:23707145
- CLDN11: green, (monoallelic; Hypomyelinating leukodystrophy-22, MIM#619328) PMID:33313762
- CLPP: green, (biallelic; Perrault syndrome 3, MIM#614129) PMID:27899912
- CNP: green, (biallelic; Leukodystrophy, hypomyelinating, 20, MIM# 619071) PMID:32128616 PMID:12590258
- CNTNAP1: green, (biallelic; Hypomyelinating neuropathy, congenital, 3, MIM# 618186; Lethal congenital contracture syndrome 7, MIM# 616286) PMID:28374019 PMID:29882456
- COA7: green, (biallelic; Spinocerebellar ataxia, autosomal recessive, with axonal neuropathy 3 MIM#618387) PMID:27683825 PMID:29718187
- COA8: green, (biallelic; Mitochondrial complex IV deficiency, MIM# 220110) PMID:25175347
- COL4A1: green, (monoallelic; Angiopathy, hereditary, with nephropathy, aneurysms, and muscle cramps, 611773; Brain small vessel disease with or without ocular anomalies, 175780)
- COL4A2 (collagen type IV alpha 2 chain): amber, (biallelic; Brain small vessel disease 2B, autosomal recessive, MONDO:0980747) PMID:30413629 PMID:27624120
- COLGALT1: green, (biallelic; Brain small vessel disease 3 MIM#618360) PMID:30412317 PMID:33709034
- COQ2: green, (biallelic; Mitochondrial Leukoencephalopathy; General Leukodystrophy & Mitochondrial Leukoencephalopathy)
- COQ8A: red, (biallelic; Coenzyme Q10 deficiency, primary, 4 612016)
- COQ9: red, (biallelic; Coenzyme Q10 deficiency, primary, 5 614654)
- COX10: green, (biallelic; Mitochondrial Leukoencephalopathy; General Leukodystrophy & Mitochondrial Leukoencephalopathy)
- COX15: green, (biallelic; Mitochondrial Leukoencephalopathy; Mitochondrial complex IV disorders)
- CSF1R: green, (monoallelic; Leukoencephalopathy, diffuse hereditary, with spheroids, 221820)
- CSMD1: green, (biallelic; complex neurodevelopmental disorder MONDO:0100038)
- CST3: green, (monoallelic; Leukodystrophy, adult-onset, autosomal dominant, without amyloid angiopathy, MIM#621214) PMID:38489591
- CTC1: green, (biallelic; Cerebroretinal microangiopathy with calcifications and cysts, MIM#	612199) PMID:22267198 PMID:22387016
- CTSA: green, (monoallelic; Brain small vessel disease 6 with leukoencephalopathy, MIM# 621394) PMID:31177426
- CYP27A1: green, (biallelic; Cerebrotendinous xanthomatosis, 213700)
- CYP2U1: amber, (biallelic; Spastic paraplegia 56, autosomal recessive 615030) PMID:27292318
- CYP7B1: green, (biallelic; Spastic paraplegia 5A, autosomal recessive, MIM#	270800) PMID:24117163 PMID:19439420
- D2HGDH: green, (biallelic; L2-Hydroxyglutaric aciduria)
- DARS1: green, (biallelic; Hypomyelination with brainstem and spinal cord involvement and leg spasticity, MIM#	615281) PMID:23643384
- DARS2: green, (biallelic; Leukoencephalopathy with brain stem and spinal cord involvement and lactate elevation, MIM#	611105) PMID:17384640 PMID:15002045
- DCAF17 (DDB1 and CUL4 associated factor 17): green, (biallelic; Woodhouse-Sakati syndrome, MIM#	241080) PMID:19026396 PMID:20507343
- DEGS1: green, (biallelic; Leukodystrophy, hypomyelinating, 18 618404)
- DENND5B: green, (monoallelic; Neurodevelopmental disorder with white matter anomalies, MONDO:0700092, DENND5B-related)
- DGUOK: green, (biallelic; General Leukodystrophy & Mitochondrial Leukoencephalopathy; Mitochondrial Leukoencephalopathy)
- DPYD: green, (biallelic; Dihydropyrimidine dehydrogenase deficiency 274270; 5-fluorouracil toxicity 274270)
- EARS2: green, (biallelic; Combined oxidative phosphorylation deficiency 12, MIM#	614924; Leukoencephalopathy with thalamus and brainstem involvement and high lactate) PMID:22492562 PMID:23008233
- EIF2AK2: green, (monoallelic; Intellectual disability; white matter abnormalities) PMID:32197074
- EIF2B1: green, (biallelic; Leukoencephalopathy with vanishing white matter, MIM#	603896)
- EIF2B2: green, (biallelic; Leukoencephalopathy with vanishing white matter, MIM#	603896)
- EIF2B3: green, (biallelic; Leukoencephalopathy with vanishing white matter, MIM#	603896)
- EIF2B4: green, (biallelic; Leukoencephalopathy with vanishing white matter, MIM#	603896)
- EIF2B5: green, (biallelic; Leukoencephalopathy with vanishing white matter, MIM#	603896)
- ELOVL1: green, (monoallelic; Ichthyotic keratoderma, spasticity, hypomyelination, and dysmorphic facies, MIM# 618527) PMID:29496980 PMID:32123819
- ELP1: red, (biallelic; neurodevelopmental disorder, MONDO:0700092, ELP1-related)
- ENTPD1: green, (biallelic; Spastic paraplegia 64, autosomal recessive, MIM# 615683) PMID:35471564
- EPRS1: green, (biallelic; Leukodystrophy, hypomyelinating, 15, MIM#	617951) PMID:29576217
- ERCC2: amber, (biallelic; Trichothiodystrophy 1, photosensitive 601675) PMID:29451896
- ERCC3: red, (biallelic; Trichothiodystrophy 2, photosensitive 616390)
- ERCC6: green, (biallelic; Cockayne syndrome; UV-sensitive syndrome)
- ERCC8: green, (biallelic; Cockayne Syndrome; UV-sensitive syndrome)
- ETFDH: green, (biallelic; Mitochondrial Leukoencephalopathy; Glutaric Acidemia IIC)
- FA2H: green, (biallelic; Spastic paraplegia 35, autosomal recessive, MIM#612319) PMID:31837835 PMID:30446360
- FBP2: amber, (monoallelic; Leukodystrophy, childhood-onset, remitting, MIM# 	619864) PMID:33977262
- FDX2: amber, (biallelic; Mitochondrial myopathy, episodic, with optic atrophy and reversible leukoencephalopathy MIM#251900) PMID:30010796
- FIG4: green, (biallelic; Charcot-Marie-Tooth disease, type 4J 611228; Yunis-Varon syndrome 216340) PMID:30740813 PMID:29688489
- FOLR1: green, (biallelic; Neurodegeneration due to cerebral folate transport deficiency 613068)
- FUCA1: green, (biallelic; Fucosidosis; General Leukodystrophy & Mitochondrial Leukoencephalopathy)
- GALC: green, (biallelic; Krabbe disease, MIM#	245200)
- GAN: red, (biallelic; Giant axonal neuropathy-1, MIM#256850)
- GBE1: green, (biallelic; Polyglucosan body disease, adult form, 263570)
- GCDH: amber, (biallelic; Glutaric aciduria, type I, MIM#231670)
- GFAP: green, (monoallelic; Alexander disease, MIM#	203450)
- GFM1: green, (biallelic; Combined oxidative phosphorylation deficiency 1; Mitochondrial Leukoencephalopathy)
- GFPT1: amber, (biallelic; Myasthenia, congenital, 12, with tubular aggregates 610542; Leukoencephalopathy) PMID:30635494
- GJA1: green, (both monoallelic and biallelic; Hereditary spastic paraplegia; Oculodentodigital dysplasia, 164200, Oculodentodigital dysplasia, autosomal recessive, 257850) PMID:31023660
- GJB1: green, (x-linked; Charcot-Marie-Tooth neuropathy, X-linked dominant, 1, 302800; Reversible posterior leukoencephalopathy) PMID:31842800
- GJC2 (gap junction protein gamma 2): green, (biallelic; Leukodystrophy, hypomyelinating, 2, MIM#	608804) PMID:22669416 PMID:24374284
- GLA: green, (x-linked; Fabry disease, Fabry disease, cardiac variant,  301500)
- GLB1: green, (biallelic; GM1-gangliosidosis, type I, MIM#	230500; GM1-gangliosidosis, type II, MIM#	230600) PMID:25691190
- GLRX5: green, (biallelic; Spasticity, childhood-onset, with hyperglycinemia 616859) PMID:30770271
- GPRC5B: green, (monoallelic; Megalencephalic leukoencephalopathy with subcortical cysts 3 MIM#620447) PMID:37143309
- GRN: green, (monoallelic; GRN-related frontotemporal lobar degeneration with Tdp43 inclusions MONDO:0011842) PMID:36970046 PMID:36632182
- GTF2H5: red, (biallelic; Trichothiodystrophy 3, photosensitive 616395)
- HEPACAM: green, (both monoallelic and biallelic (but biallelic mutations cause a more severe disease form); Megalencephalic leukoencephalopathy with subcortical cysts 2A, MIM#	613925; Megalencephalic leukoencephalopathy with subcortical cysts 2B, remitting, with or wi) PMID:21419380 PMID:21419380
- HEXA: green, (biallelic; Tay-Sachs disease, MIM#	272800)
- HIKESHI: green, (biallelic; Leukodystrophy, hypomyelinating, 13, MIM#616881)
- HMBS: green, (biallelic; Leukoencephalopathy, porphyria-related, MIM# 620711) PMID:27558376 PMID:34089223
- HMGCL: green, (biallelic; HMG-CoA lyase deficiency, 246450) PMID:11461194
- HPDL: green, (biallelic; Neurodevelopmental disorder with progressive spasticity and brain white matter abnormalities (NEDSWMA), MIM#619026; Progressive neurological disorder) PMID:32707086
- HSD17B4: green, (biallelic; General Leukodystrophy & Mitochondrial Leukoencephalopathy; Peroxisome-Associated Disorders & Zellweger Syndrome)
- HSPD1: green, (both monoallelic and biallelic; Spastic paraplegia 13, autosomal dominant, 605280; Leukodystrophy, hypomyelinating, 4, 612233) PMID:18571143 PMID:27405012
- HTRA1: green, (both monoallelic and biallelic; Cerebral arteriopathy, autosomal dominant, with subcortical infarcts and leukoencephalopathy, type 2, 616779; CARASIL syndrome, 600142)
- HYCC1: green, (biallelic; Hypomyelination and Congenital Cataract; Leukodystrophy, hypomyelinating, 5, 610532)
- IBA57: green, (biallelic; Multiple mitochondrial dysfunctions syndrome 3, MIM#615330) PMID:23462291 PMID:25971455
- IFIH1: green, (monoallelic; Aicardi-Goutieres syndrome 7 MIM#615846)
- ISCA1: green, (biallelic; Multiple mitochondrial dysfunctions syndrome 5 MIM#617613) PMID:28356563 PMID:32092383
- ISCA2: green, (biallelic; Multiple mitochondrial dysfunctions syndrome 4, 616370) PMID:25539947 PMID:29297947
- ITM2B: amber, (monoallelic; ABri amyloidosis MONDO:0008306) PMID:10775542
- KARS1: green, (biallelic; Leukoencephalopathy with or without deafness (LEPID), MIM#619147) PMID:30737337 PMID:31116475
- KIF5A: green, (monoallelic; Myoclonus, intractable, neonatal, MIM#617235) PMID:27463701 PMID:27414745
- L2HGDH: green, (biallelic; L-2-hydroxyglutaric aciduria, MIM#	236792)
- LAMB1 (laminin subunit beta 1): green, (both monoallelic and biallelic; Cystic leukoencephalopathy) PMID:29888467 PMID:25925986
- LARS2 (leucyl-tRNA synthetase 2, mitochondrial): green, (biallelic; Leukodystrophy) PMID:32442335 PMID:30737337
- LIG3: green, (biallelic; Mitochondrial DNA depletion syndrome 20 (MNGIE type), MIM# 619780) PMID:33855352
- LMNB1: green, (monoallelic; Leukodystrophy, adult-onset, autosomal dominant, MIM# 169500; Leukodystrophy, demyelinating, adult-onset, autosomal dominan, atypical, MIM#621061) PMID:16951681 PMID:30842973
- LSM7: amber, (biallelic; Leukodystrophy and cerebellar atrophy, MIM# 621191) PMID:39420558
- LYRM7: green, (biallelic; 615838; Mitochondrial complex III deficiency, nuclear type 8)
- MAL: amber, (biallelic; Leukodystrophy, hypomyelinating, 28, MIM#  620978) PMID:35217805
- MAN2B1: green, (biallelic; Mannosidosis, alpha-, types I and II, MIM#248500)
- MAPT: green, (monoallelic; semantic dementia	MONDO:0010857) PMID:33802612 PMID:36970046
- MARS1: red, (monoallelic; Charcot-Marie-Tooth disease, axonal, type 2U, 616280)
- MCOLN1: green, (biallelic; Mucolipidosis IV, MIM#	252650) PMID:10973263 PMID:11030752
- MEF2C: green, (monoallelic; Mental retardation, stereotypic movements, epilepsy, and/or cerebral malformations, MIM#	613443) PMID:27255693 PMID:20333642
- MLC1: green, (biallelic; Megalencephalic leukoencephalopathy with subcortical cysts, MIM#	604004) PMID:11254442 PMID:21419380
- MPLKIP: red, (biallelic; Trichothiodystrophy 4, nonphotosensitive 234050)
- MRPS16: red, (biallelic; Combined oxidative phosphorylation deficiency 2, 610498)
- MT-ND4: green, (mitochondrial; Mitochondrial disease (MONDO:0044970), MT-ND4-related) PMID:12707444 PMID:16120329
- MTFMT: green, (biallelic; Combined oxidative phosphorylation deficiency 15; 22499348)
- MTHFR: green, (biallelic; Homocystinuria due to MTHFR deficiency, 236250) PMID:29391032
- NAXD (NAD(P)HX dehydratase): green, (biallelic; Encephalopathy, progressive, early-onset, with brain edema and/or leukoencephalopathy, 2, 618321) PMID:30576410 PMID:31755961
- NAXE: green, (biallelic; Encephalopathy, progressive, early-onset, with brain edema and/or leukoencephalopathy, MIM#617186) PMID:27122014 PMID:27616477
- NDUFA2: amber, (biallelic; Mitochondrial complex I deficiency, nuclear type 13 618235; leukoencephalopathy) PMID:28857146 PMID:32154054
- NDUFAF1: green, (biallelic; Mitochondrial Leukoencephalopathy)
- NDUFAF3: green, (biallelic; Mitochondrial complex I deficiency 252010)
- NDUFS1: green, (biallelic; Mitochondrial complex I deficiency; General Leukodystrophy & Mitochondrial Leukoencephalopathy)
- NDUFS2: green, (biallelic; Mitochondrial complex I disorders; Leigh syndrome)
- NDUFS4: green, (biallelic; Mitochondrial complex I deficiency; Mitochondrial complex I disorders)
- NDUFS7: green, (biallelic; General Leukodystrophy & Mitochondrial Leukoencephalopathy; Mitochondrial respiratory chain complex I deficiency)
- NDUFS8 (NADH:ubiquinone oxidoreductase core subunit S8): green, (biallelic; Mitochondrial complex I disorders; Leigh syndrome due to mitochondrial complex I deficiency)
- NDUFV1: green, (biallelic; Mitochondrial Leukoencephalopathy)
- NDUFV2: green, (biallelic; Mitochondrial complex I deficiency, nuclear type 7	(MIM#618229)) PMID:33811136
- NFE2L2: green, (monoallelic; Immunodeficiency, developmental delay, and hypohomocysteinemia MONDO:0060591; Disorders of glutathione metabolism) PMID:29018201
- NFU1: green, (biallelic; Multiple mitochondrial dysfunctions syndrome 1, MIM#605711) PMID:29441221 PMID:21944046
- NKX6-2: green, (biallelic; Spastic ataxia 8, autosomal recessive, with hypomyelinating leukodystrophy 617560)
- NOTCH1 (notch receptor 1): green, (monoallelic; Genetic cerebral small vessel disease (MONDO:0018787), NOTCH1-related) PMID:35947102
- NOTCH3: green, (both monoallelic and biallelic (but biallelic mutations cause a more severe disease form); neurodevelopmental disorder MONDO:0700092, NOTCH3-related; Cerebral arteriopathy with subcortical infarcts and leukoencephalopathy 1 MIM#125310)
- NPC1: green, (biallelic; Niemann-Pick disease, type C1/D, MIM#	257220) PMID:26910362 PMID:29406968
- NPC2: amber, (biallelic; Niemann-pick disease, type C2 607625) PMID:25396745
- NUBPL: green, (biallelic; Mitochondrial complex I deficiency; Mitochondrial Leukoencephalopathy)
- OCLN: red, (biallelic; Pseudo-TORCH syndrome 1 251290)
- OCRL: red, (x-linked; Lowe syndrome,  309000)
- PAFAH1B1: green, (monoallelic; Lissencephaly 1, MIM#	607432; Subcortical laminar heterotopia, MIM#	607432) PMID:31370080 PMID:30568308
- PAH (phenylalanine hydroxylase): green, (biallelic; Phenylketonuria, [Hyperphenylalaninemia, non-PKU mild], 261600) PMID:31636599 PMID:32141105
- PC: green, (biallelic; Pyruvate carboxylase deficiency, MIM#266150)
- PEX1: green, (biallelic; Peroxisome biogenesis disorder 1B (NALD/IRD), 601539)
- PEX10: green, (biallelic; Peroxisome biogenesis disorder 6B, 614871)
- PEX11B: green, (biallelic; ?Peroxisome biogenesis disorder 14B, 614920)
- PEX12: green, (biallelic; Peroxisome biogenesis disorder 3A, 614859; Peroxisome biogenesis disorder 3B, 266510)
- PEX13: green, (biallelic; Peroxisome biogenesis disorder 11B, 614885; Peroxisome biogenesis disorder 11A (Zellweger), 614883)
- PEX14: green, (biallelic; Peroxisome biogenesis disorder 13A (Zellweger), 614887)
- PEX16: green, (biallelic; Peroxisome biogenesis disorder 8A (Zellweger), 614876; Peroxisome biogenesis disorder 8B, 614877)
- PEX19: green, (biallelic; Peroxisome biogenesis disorder 12A (Zellweger), 614886)
- PEX2: green, (biallelic; Peroxisome biogenesis disorder 5B, 614867; Peroxisome biogenesis disorder 5A (Zellweger) 614866)
- PEX26 (peroxisomal biogenesis factor 26): green, (biallelic; Peroxisome biogenesis disorder 7A (Zellweger), 614872; Peroxisome biogenesis disorder 7B, 614873)
- PEX3: green, (biallelic; Peroxisome biogenesis disorder 10A (Zellweger), 614882; ?Peroxisome biogenesis disorder 10B, 617370)
- PEX5: green, (biallelic; Peroxisome biogenesis disorder 2A (Zellweger), 214110; Peroxisome biogenesis disorder 2B, 202370)
- PEX6: green, (biallelic; Peroxisome biogenesis disorder 4A (Zellweger), MIM# 614862)
- PEX7: green, (biallelic; Peroxisome biogenesis disorder 9B, 614879)
- PHGDH: red, (biallelic; Neu-Laxova syndrome 1 256520; Phosphoglycerate dehydrogenase deficiency 601815)
- PI4KA: green, (biallelic; Neurodevelopmental syndrome with hypomyelinating leukodystrophy)
- PLD3: amber, (biallelic; Leukodystrophy)
- PLEKHG2: amber, (biallelic; Leukodystrophy and acquired microcephaly with or without dystonia 616763) PMID:26573021
- PLP1: green, (x-linked; Pelizaeus-Merzbacher disease, MIM#	312080)
- POLG: green, (biallelic; Mitochondrial DNA depletion syndrome 4B (MNGIE type), MIM# 613662)
- POLG2 (DNA polymerase gamma 2, accessory subunit): amber, (monoallelic; Progressive external ophthalmoplegia with mitochondrial DNA deletions, autosomal dominant 4 610131) PMID:25655951
- POLR1A: amber, (biallelic; Leukodystrophy, hypomyelinating, 27, MIM# 620675) PMID:28051070 PMID:36917474
- POLR1C: green, (biallelic; Leukodystrophy, hypomyelinating, 11, MIM#	616494) PMID:26151409 PMID:32042905
- POLR3A: green, (biallelic; POLR3A-related disorder MONDO:0700276) PMID:21855841
- POLR3B: green, (biallelic; Leukodystrophy, hypomyelinating, 8, with or without oligodontia and/or hypogonadotropic hypogonadism, MIM#	614381) PMID:27512013 PMID:22036171
- POLR3D: red, (biallelic; Leukodystrophy, MONDO:0019046, POLR3D-related) PMID:37915380
- POLR3K: green, (biallelic; POLR3-related leukodystrophy MONDO:0700282) PMID:30584594 PMID:33659930
- PPP1R21: green, (biallelic; Neurodevelopmental disorder with hypotonia, facial dysmorphism, and brain abnormalities, MIM# 619383; Hypotonia) PMID:30520571
- PPT1: amber, (biallelic; Ceroid lipofuscinosis, neuronal, 1 256730) PMID:5706364 PMID:8576553
- PRF1: red, (biallelic; Hemophagocytic lymphohistiocytosis, familial, 2 603553) PMID:23443029 PMID:21959744
- PRNP: green, (monoallelic; fatal familial insomnia MONDO:0010808) PMID:25220284 PMID:24252267
- PSAP: green, (biallelic; Metachromatic leukodystrophy due to SAP-b deficiency, MIM#	249900)
- PSAT1: red, (biallelic; Neu-Laxova syndrome 2 616038; ?Phosphoserine aminotransferase deficiency 610992)
- PSEN1: green, (monoallelic; early-onset autosomal dominant Alzheimer disease MONDO:0015140) PMID:36845656
- PSEN2: green, (monoallelic; early-onset autosomal dominant Alzheimer disease MONDO:0015140) PMID:36845656
- PTEN: green, (monoallelic; Cowden syndrome 1, MIM# 158350) PMID:29720545 PMID:29152901
- PYCR2: green, (biallelic; Leukodystrophy, hypomyelinating, 10, MIM# 616420) PMID:25865492 PMID:27130255
- RAB11B: green, (monoallelic; Neurodevelopmental disorder with ataxic gait, absent speech, and decreased cortical white matter 617807) PMID:29106825
- RARS1: green, (biallelic; Leukodystrophy, hypomyelinating, 9 616140)
- RNASEH2A: green, (biallelic; Aicardi-Goutieres syndrome 4, MIM#	610333) PMID:16845400 PMID:23592335
- RNASEH2B: green, (biallelic; Aicardi-Goutieres syndrome 2, MIM#	610181) PMID:16845400
- RNASEH2C: green, (biallelic; Aicardi-Goutieres syndrome 3, MIM#	610329) PMID:16845400 PMID:23322642
- RNASET2: green, (biallelic; Leukoencephalopathy, cystic, without megalencephaly, MIM#	612951) PMID:19525954
- RNF216: amber, (biallelic; Cerebellar ataxia and hypogonadotropic hypogonadism, 212840) PMID:28334938 PMID:26250479
- RNF220: green, (biallelic; Leukodystrophy, hypomyelinating, 23, with ataxia, deafness, liver dysfunction, and dilated cardiomyopathy, MIM# 619688; Leukodystrophy) PMID:33964137 PMID:10881263
- RPIA: green, (biallelic; Ribose 5-phosphate isomerase deficiency, MIM#	608611) PMID:31247379 PMID:14988808
- RPS6KA3: red, (x-linked; Coffin-Lowry syndrome, 303600) PMID:16691578
- RRM2B: green, (biallelic; Mitochondrial DNA depletion syndrome 8A (encephalomyopathic type with renal tubulopathy) 612075; Mitochondrial DNA depletion syndrome 8B (MNGIE type) 612075)
- SAMHD1: green, (biallelic; Aicardi-Goutieres syndrome 5, MIM#	612952) PMID:19525956
- SCO1: green, (biallelic; Mitochondrial complex IV deficiency 220110)
- SCO2: green, (biallelic; Cardioencephalomyopathy, fatal infantile, due to cytochrome c oxidase deficiency 1 604377)
- SCP2: red, (biallelic; Leukoencephalopathy with dystonia and motor neuropathy 613724) PMID:16685654 PMID:26497993
- SDHA (succinate dehydrogenase complex flavoprotein subunit A): green, (biallelic; Mitochondrial respiratory chain complex II deficiency, MIM#252011)
- SDHAF1: green, (biallelic; Mitochondrial complex II deficiency 252011)
- SDHB: green, (biallelic; Succinate dehydrogenase-deficient leukoencephalopathy; Mitochondrial complex II deficiency, nuclear type 4, MIM# 619224) PMID:22972948 PMID:26925370
- SLC13A3: green, (biallelic; Leukoencephalopathy, acute reversible, with increased urinary alpha-ketoglutarate (MIM# 618384)) PMID:30635937 PMID:35527102
- SLC13A5: amber, (biallelic; Epileptic encephalopathy, early infantile, 25 615905) PMID:27913086
- SLC16A2: green, (x-linked; Allan-Herndon-Dudley syndrome, MIM# 300523; Hypomyelination) PMID:15980113 PMID:31410843
- SLC17A5 (solute carrier family 17 member 5): green, (biallelic; Salla disease	604369; Sialic acid storage disorder, infantile	269920) PMID:16417876
- SLC25A1 (solute carrier family 25 member 1): red, (biallelic; Combined D-2- and L-2-hydroxyglutaric aciduria 615182) PMID:29226520
- SLC25A12: green, (biallelic; Hypomyelination, global cerebral 612949)
- SLC25A4: green, (biallelic; Mitochondrial Leukoencephalopathy)
- SLC35B2: amber, (biallelic; Leukodystrophy, MONDO:0019046, SLC35B2-related) PMID:35325049
- SLC7A2: amber, (biallelic; Leukodystrophy, MONDO:0019046, SLC7A2-related) PMID:41015522
- SNORD118: green, (biallelic; Leukoencephalopathy, brain calcifications, and cysts	614561) PMID:27571260
- SOX10: green, (monoallelic; peripheral demyelinating neuropathy, central dysmyelinating leukodystrophy; PERIPHERAL DEMYELINATING NEUROPATHY, CENTRAL DYSMYELINATING LEUKODYSTROPHY, WAARDENB)
- SPART: green, (biallelic; Troyer syndrome 275900) PMID:28875386 PMID:15372254
- SPAST: amber, (monoallelic; Spastic paraplegia 4, autosomal dominant 182601) PMID:23968121
- SPG11 (SPG11 vesicle trafficking associated, spatacsin): green, (biallelic; Spastic paraplegia 11, autosomal recessive, MIM#	604360) PMID:18067136
- SPG21: green, (biallelic; Mast syndrome 248900) PMID:14564668
- SPG7: amber, (both monoallelic and biallelic; Spastic paraplegia 7, autosomal recessive 607259) PMID:20108356 PMID:17646629
- STX11: red, (biallelic; Hemophagocytic lymphohistiocytosis, familial, 4 603552)
- STXBP2: red, (biallelic; Hemophagocytic lymphohistiocytosis, familial, 5 613101)
- SUCLA2: green, (biallelic; Mitochondrial DNA depletion syndrome 5; Mitochondrial Leukoencephalopathy)
- SUMF1: green, (biallelic; General Leukodystrophy & Mitochondrial Leukoencephalopathy; Multiple sulfatase deficiency)
- SUPV3L1: green, (biallelic; Mitochondrial disease, MONDO:0044970, SUPV3L1-related) PMID:39596606 PMID:35023579
- SURF1: green, (biallelic; Leigh syndrome, due to COX IV deficiency; Mitochondrial Leukoencephalopathy)
- TACO1 (translational activator of cytochrome c oxidase I): green, (biallelic; Mitochondrial Leukoencephalopathy)
- TBCB: amber, (biallelic; Neurodevelopmental disorder with behavioural abnormalities and childhood onset spastic paraplegia, MIM# 621382)
- TMEM106B: green, (monoallelic; Leukodystrophy, hypomyelinating 16, MIM#617964)
- TMEM163: green, (monoallelic; Hypomyelinating leukodystrophy, MONDO:0019046)
- TMEM63A: green, (monoallelic; Leukodystrophy, hypomyelinating, 19, transient infantile 618688) PMID:31587869
- TOMM70: amber, (monoallelic; Leukodystrophy, MONDO:0019046, TOMM70-related) PMID:32356556
- TPP2: green, (biallelic; Immunodeficiency 78 with autoimmunity and developmental delay, MIM# 619220) PMID:25414442
- TREM2: green, (biallelic; Polycystic lipomembranous osteodysplasia with sclerosing leukoencephalopathy 2, 618193) PMID:12080485 PMID:15883308
- TREX1 (three prime repair exonuclease 1): green, (both monoallelic and biallelic; Aicardi-Goutieres syndrome 1, dominant and recessive, MIM#	225750)
- TRMT1L: red, (biallelic; Neurodevelopmental disorder, MONDO:0700092, TRMT1L-related) PMID:39786990
- TUBB4A (tubulin beta 4A class IVa): green, (monoallelic; Leukodystrophy, hypomyelinating, 6, MIM#	612438) PMID:24850488 PMID:23582646
- TUFM: green, (biallelic; Combined oxidative phosphorylation deficiency 4, MIM# 610678; Mitochondrial Leukoencephalopathy) PMID:28132884 PMID:26741492
- TWNK: amber, (both monoallelic and biallelic; Mitochondrial DNA depletion syndrome 7 (hepatocerebral type), MIM# 271245) PMID:31455269 PMID:19353676
- TYMP (thymidine phosphorylase): green, (biallelic; Mitochondrial DNA depletion syndrome 1 (MNGIE type); Mitochondrial Leukoencephalopathy)
- TYROBP: green, (biallelic; Polycystic lipomembranous osteodysplasia with sclerosing leukoencephalopathy 1, 221770)
- U2AF2: red, (monoallelic; Developmental delay, dysmorphic facies, and brain anomalies, MIM# 620535) PMID:34112922 PMID:37092751
- UFM1: green, (biallelic; Leukodystrophy, hypomyelinating, 14 617899) PMID:29868776
- UNC13D: red, (biallelic; Hemophagocytic lymphohistiocytosis, familial, 3 608898)
- VPS11: green, (biallelic; Leukodystrophy, hypomyelinating, 12, MIM#616683) PMID:27120463 PMID:26307567
- WARS1: green, (biallelic; Neurodevelopmental disorder withmicrocephaly and speech delay, with or without brain abnormalities,MIM# 620317)
- WARS2 (tryptophanyl tRNA synthetase 2, mitochondrial): green, (biallelic; Neurodevelopmental disorder, mitochondrial, with abnormal movements and lactic acidosis, with or without seizures, MIM#617710) PMID:31282308 PMID:28650581
- ZFYVE26: green, (biallelic; Spastic paraplegia 15, autosomal recessive, MIM# 270700) PMID:19084844
- ZNF319: red, (biallelic; Leukodystrophy, MONDO:0019046, ZNF319-related) PMID:40820230

Parent terms: is a Neurology and neurodevelopmental disorders
